GO0048599 oocyte development
Homo sapiens, miEAA, miRWalk GO mature

microRNAs (56):
- hsa-let-7a-5p
- hsa-miR-1-3p
- hsa-miR-103a-3p
- hsa-miR-1226-3p
- hsa-miR-124-3p
- hsa-miR-125b-5p
- hsa-miR-136-5p
- hsa-miR-143-3p
- hsa-miR-148a-3p
- hsa-miR-153-3p
- hsa-miR-155-5p
- hsa-miR-15a-5p
- hsa-miR-15b-5p
- hsa-miR-16-5p
- hsa-miR-17-5p
- hsa-miR-181a-5p
- hsa-miR-181b-5p
- hsa-miR-181c-5p
- hsa-miR-181d-5p
- hsa-miR-182-5p
- hsa-miR-192-5p
- hsa-miR-195-5p
- hsa-miR-196b-5p
- hsa-miR-200a-3p
- hsa-miR-200b-3p
- hsa-miR-200c-3p
- hsa-miR-204-5p
- hsa-miR-20a-5p
- hsa-miR-21-5p
- hsa-miR-214-3p
- hsa-miR-215-5p
- hsa-miR-221-3p
- hsa-miR-24-2-5p
- hsa-miR-296-5p
- hsa-miR-29a-3p
- hsa-miR-29b-3p
- hsa-miR-29c-3p
- hsa-miR-30a-5p
- hsa-miR-30c-5p
- hsa-miR-331-3p
- hsa-miR-335-5p
- hsa-miR-34a-5p
- hsa-miR-34b-3p
- hsa-miR-34b-5p
- hsa-miR-34c-5p
- hsa-miR-365a-3p
- hsa-miR-375-3p
- hsa-miR-429
- hsa-miR-449a
- hsa-miR-451a
- hsa-miR-532-3p
- hsa-miR-615-3p
- hsa-miR-630
- hsa-miR-7-5p
- hsa-miR-744-5p
- hsa-miR-96-5p
